microRNA set: HOXD10
Species: Homo sapiens
Database: miEAA, miRTarBase mature

microRNAs (10):
- hsa-miR-10b-5p
- hsa-miR-1277-5p
- hsa-miR-135a-3p
- hsa-miR-146a-5p
- hsa-miR-190a-3p
- hsa-miR-224-5p
- hsa-miR-339-5p
- hsa-miR-5011-5p
- hsa-miR-6083
- hsa-miR-6757-5p
